Organism: Homo sapiens
Source: miEAA, MNDR precursor

microRNAs (12):
hsa-mir-1184-1, hsa-mir-124-2, hsa-mir-124-3, hsa-mir-151a, hsa-mir-1972-1, hsa-mir-203a, hsa-mir-371a, hsa-mir-451a, hsa-mir-486-1, hsa-mir-509-1, hsa-mir-663a, hsa-mir-664a

microRNA set: HIV Infections
